Organism: Homo sapiens
Source: Harmonizome dataset GeneRIF Biological Term Annotations
Set type: biological term
Association: gene-biological term associations from literature-supported statements describing functions of genes
Measurement: association by literature curation

Genes (18):
KDR, PPARD, HMOX1, SCARB1, SOCS1, EP300, F3, PTGIS, PTGS2, GPR68, XIAP, TNF, STAT1, CXCL1, PLA2G6, SERPINC1, ABCA1, APOA1

Set: pgi2
